Organism: Drosophila melanogaster
Source: Gene Ontology annotations
Aspect: biological process
Evidence codes: IBA biological aspect of ancestor; IEA electronic annotation; IMP mutant phenotype; ISS sequence or structural similarity; TAS traceable author statement

Genes annotated directly (13):
- Ccdc56 (Coiled-coil domain containing 56): involved in, IMP PMID:22610097; IEA; ISS; IBA
- Cep89 (Centrosomal protein 89kDa): involved in, IMP PMID:23575228
- CG14483 (uncharacterized protein): involved in, IEA; IBA
- CG15653 (uncharacterized protein): involved in, IBA
- CG31913 (uncharacterized protein): involved in, IBA
- CG34242 (uncharacterized protein): involved in, IEA; ISS; IBA
- CG42496 (uncharacterized protein): involved in, IBA
- CG44194 (uncharacterized protein): involved in, IEA; ISS; IBA
- Cox11 (Cytochrome c oxidase copper chaperone COX11): involved in, TAS PMID:28684721; ISS
- Cox17 (Cytochrome c oxidase copper chaperone COX17): involved in, TAS PMID:28684721; ISS; IBA
- l(3)87Df (lethal (3) 87Df): involved in, IEA; ISS; IBA
- Scox (Synthesis of cytochrome c oxidase): involved in, IMP PMID:20388558; TAS PMID:25057436; TAS PMID:28684721; ISS; 1 more
- Surf1 (Surfeit 1): involved in, TAS PMID:16172499; IMP PMID:25164807; ISS; IBA

Genes annotated directly: involved in, ISS; IBA (4):
l(3)neo43, CG13018, CG11562, CG4942

Genes annotated directly: involved in, ISS (8):
- CG12935 (uncharacterized protein)
- CG17776 (uncharacterized protein)
- CG17996 (uncharacterized protein)
- CG4186 (uncharacterized protein)
- CG42375 (uncharacterized protein)
- CG42376 (uncharacterized protein)
- Coa7 (Cytochrome c oxidase assembly factor 7)
- COX6B (Cytochrome c oxidase subunit 6B)

GO term: mitochondrial respiratory chain complex IV assembly
The aggregation, arrangement and bonding together of a set of components to form respiratory chain complex IV (also known as cytochrome c oxidase) in the mitochondrial inner membrane.
Identifier: GO:0033617
Synonyms: mitochondrial cytochrome c oxidase assembly; mitochondrial cytochrome c oxidase complex assembly
Parent terms: is a respiratory chain complex IV assembly; is a mitochondrial respiratory chain complex assembly
